# DIMETHYL GAMBOGATE

Organism: Homo sapiens
Source: Probes & Drugs

Targets (13):
- ALDH1A1 (aldehyde dehydrogenase 1 family member A1): biochemical pActivity 4.4
- ALOX15 (arachidonate 15-lipoxygenase): biochemical pActivity 4.8
- CYP3A4 (cytochrome P450 family 3 subfamily A member 4): biochemical pActivity 5.5
- FFP: biochemical pActivity 4.95
- FTL (ferritin light chain): biochemical pActivity 4.9
- KDM4E (lysine demethylase 4E): biochemical pActivity 4.4
- LMNA (lamin A/C): biochemical pActivity 6.05
- MAPK1 (mitogen-activated protein kinase 1): biochemical pActivity 4.55
- MAPT (microtubule associated protein tau): biochemical pActivity 4.53
- RORC (RAR related orphan receptor C): biochemical pActivity 4.45
- SLCO1B1 (solute carrier organic anion transporter family member 1B1): cellular pActivity 5.77
- SLCO1B3 (solute carrier organic anion transporter family member 1B3): cellular pActivity 5.35
- TP53 (tumor protein p53): biochemical pActivity 5.3
